# Germ Cell And Embryonal Neoplasms

Organism: Homo sapiens
Source: miEAA, HMDD precursor

microRNAs (2):
hsa-mir-372, hsa-mir-373
